Organism: Homo sapiens
Source: Human Phenotype Ontology gene annotations

Genes with this phenotype in their diseases (8):
- SHMT2 (serine hydroxymethyltransferase 2): neurodevelopmental disorder with cardiomyopathy, spasticity, and brain abnormalities (OMIM:619121, 2/5)
- NLRP3 (NLR family pyrin domain containing 3): Muckle-Wells syndrome (OMIM:191900, 2/2); keratitis fugax hereditaria (OMIM:148200)
- HLA-DRB1 (major histocompatibility complex, class II, DR beta 1): Vogt-Koyanagi-Harada disease (ORPHA:3437, frequent)
- MAPT (microtubule associated protein tau): Classic progressive supranuclear palsy syndrome (ORPHA:240071, frequent)
- TNFRSF1A (TNF receptor superfamily member 1A): TNF receptor 1-associated periodic fever syndrome (OMIM:142680, 11/25)
- PTPN22 (protein tyrosine phosphatase non-receptor type 22): Vogt-Koyanagi-Harada disease (ORPHA:3437, frequent)
- FAS (Fas cell surface death receptor): Vogt-Koyanagi-Harada disease (ORPHA:3437, frequent)
- AP1G1 (adaptor related protein complex 1 subunit gamma 1): Usmani-Riazuddin syndrome, autosomal recessive (OMIM:619548, 1/3)

Phenotype: Conjunctival hyperemia
Dilatation of the blood vessels of the conjunctiva leading to a red appearance of the sclera.
Identifier: HP:0030953
Synonyms: Conjunctival hyperaemia; Conjunctival injection; Conjunctival vascular congestion
Parent terms: is a Abnormal conjunctiva morphology; is a Red eye
